# Triflumizole

Organism: Homo sapiens
Source: DSigDB
Evidence: PubChem bioassay activity

Targets (6):
- AR (androgen receptor): Potency 21.6679 uM; Potency 44.6684 uM
- CYP19A1 (cytochrome P450 family 19 subfamily A member 1): Potency 0.0153 uM
- NFE2L2 (NFE2 like bZIP transcription factor 2): Ratio Potency (uM) 3.18041 uM; Potency 19.3312 uM; Potency 61.1306 uM
- NR1I2 (nuclear receptor subfamily 1 group I member 2): Potency 35.4813 uM
- PPARG (peroxisome proliferator activated receptor gamma): Ratio Potency (uM) 30.8805 uM
- VDR (vitamin D receptor): Potency 34.6485 uM
